BST2 (Homo sapiens): relations recorded in MSigDB transcription factor motif sets

BST2 has its expression controlled by IRF1; IRF2; IRF7; IRF8; POU3F2; STAT1; STAT2.